# ZFHX4 (zinc finger homeobox 4)

Organism: Homo sapiens
Source: ChEA3 tissue library, retina
Content: genes co-expressed with the factor in samples of this tissue

Co-expressed genes (300):
ZEB2, THSD7A, KALRN, SRGAP3, PTPRD, MAGI1, EPHA5, STAG3, ADGRL2, SEMA6A, SCN3A, HECTD4, PRDM13, RGS12, TMTC2, CAMK4, NRXN1, RIPOR2, CCDC88A, TRIM13, JAKMIP2, ZNF608, TENM4, ZNF704, NWD2,
ERV3-1, ZNF385D, CSRNP3, ARHGAP21, ADGRB3, KIAA1549, BACH2, RP3-403A15.5, ARHGEF26, UBN2, ST6GAL2, FOXP2, PAX6, HECW2, IGSF9B, SLCO5A1, UBR5, ADGRA1, PTPRO, CHD7, FAT4, PLXNC1, KMT2C, TRIM71, GRIN3A,
TRDMT1, MYO16, CUX2, KMT2A, TNKS, LGR4, RORB, ZKSCAN1, SKIDA1, GRIK2, EPHB2, HECTD2, ZNF292, ARID1B, PTPRG, SORCS1, PHIP, MEIS1, KLF12, FUT9, ATF7IP, FAM13C, NKTR, FAM184B, PLPPR1,
ADAM22, PCDHB12, ADGRL3, ZNF117, WDFY3, SLC4A8, HDAC4, KAT6B, NR2C2, SENP7, SSBP2, MVB12B, CEP170, MED13L, PTCH1, NSD3, GRIP1, ILDR2, CNOT2, CLVS1, NOVA1, MIR1915HG, SCN2A, STOX2, GRIA2,
PURG, NEUROG2, PTPRZ1, NCAM1, MMP16, CRACD, TFDP2, ZNF662, CROCCP3, PGAP1, PTPRQ, C3orf70, MYB, LRP6, TUT4, GPR85, PTF1A, TPTE2P1, RUNX1T1, RIMS3, MARCKS, RP11-524C21.1, SEMA5A, TTC23L, FSTL4,
PDS5B, CEP68, DST, MAP1B, KIDINS220, CREB1, LRRTM3, EMSY, RFX3, DMTF1, TOX, LRRN3, TET1, TTC21B, ST18, TSC1, PCDHB18P, PCDHB19P, CEP41, HES5, POGZ, POU3F2, UBXN2B, FAT3, TRIM24,
ST8SIA4, GLI3, DPY19L2P1, CPSF6, ZNF454, FRYL, MED28, DNAH10OS, ZBTB37, PDE7A, ANKRD20A2P, TRMT10B, PPIP5K2, MAPK10, NRCAM, ZNF713, PBX1, FZD5, ZBTB10, TET2, ZSCAN23, PLEKHA1, ZNF248, USP6NL, NUDT3,
VASH2, SESTD1, PCGF3, CASTOR3P, SPAG17, DENND11, GLYATL1P2, C2orf68, CNR1, LRRTM2, AGPAT4, BHLHE22, FYN, RP11-295P9.13, DPY19L2, INO80D, PHF20L1, GALNT8, SOX4, STON2, ZSWIM5, DAPK1, TAFA2, CXXC4, SALL4P7,
ANKRD10, NHLRC2, FAM117B, DRAXIN, ANKRD50, BAZ2B, SOX5, ASXL3, PRDM10, GREB1, DLL1, ACVR2B, PCDHB15, MOB3B, FAM110B, LRRC7, PCDHB3, ZNF660, RP11-1023L17.1, PLXNA2, P2RY12, GRIA4, RBM5, PLEKHA8, GTF2I,
KCNMB4, KIF5C, RGS17, QTMAN, MLLT3, RNPC3, TRIM33, SORCS2, MAPK8, AGO1, OR7E7P, POU2F1, PHTF1, RUFY2, NRARP, PGM2L1, ANKRD36B, RASA4B, ZFP62, RNF144A, FGF9, ZNF84, FBXW7, SNRPGP10, CBLB,
CCDC14, EGFEM1P, PHF14, PVRIG, SCUBE3, CLASP2, NBPF12, SFPQ, NAA40, COL6A6, SOX2, HP1BP3, NBEA, GTF2IRD2B, ASCL1, FEZF2, AGAP4, NSD1, PAN3, EEPD1, LFNG, SLC10A7, KIAA1958, XPR1, CCDC158,
NRG1, PUM1, DHX36, ADD2, PBRM1, SNAPC3, SLIT2, BTNL2, C8orf44, HGFAC, TLE4, SYT16, ZNF250, ANKRD36C, LHCGR, CRYBG3, NDST4, NAA16, TTC14, MARCHF6, EPC2, ZC3H13, ZNF605, RP11-578O24.2, TMTC4
